Organism: Arabidopsis thaliana
Source: Plant Cistrome DAP-seq (O'Malley et al. 2016) (part 2 of 2)
Assay: DAP-seq on PCR-amplified, unmethylated leaf genomic DNA
Peaks: 14132
Target rule: peak summit from 1,000 bp upstream to 200 bp downstream of the gene start

Genes with a peak near their start, continued:
AT4G16770, AT4G17150, AT4G17240, AT4G17245, AT4G17360, AT4G17370, AT4G17505, AT4G17565, AT4G17650, AT4G17660, AT4G17720, AT4G17760, AT4G17765, AT4G17810, AT4G17960, AT4G17998, AT4G18150, AT4G18220, AT4G18280, AT4G18340, AT4G18425, AT4G18440, AT4G18450, AT4G18465, AT4G18520,
AT4G18630, AT4G18815, AT4G18820, AT4G18840, AT4G18850, AT4G18870, AT4G18930, AT4G18975, AT4G19050, AT4G19095, AT4G19160, AT4G19180, AT4G19200, AT4G19400, AT4G19410, AT4G19440, AT4G19460, AT4G19530, AT4G19740, AT4G19830, AT4G19925, AT4G19950, AT4G19970, AT4G20040, AT4G20095,
AT4G20430, AT4G20760, AT4G20790, AT4G20800, AT4G20930, AT4G20970, AT4G21065, AT4G21215, AT4G21240, AT4G21310, AT4G21450, AT4G21500, AT4G21770, AT4G21780, AT4G21895, AT4G21910, AT4G21970, AT4G22060, AT4G22110, AT4G22160, AT4G22190, AT4G22212, AT4G22214, AT4G22230, AT4G22280,
AT4G22730, AT4G22900, AT4G22980, AT4G23370, AT4G23380, AT4G23390, AT4G23432, AT4G23520, AT4G23530, AT4G23720, AT4G23730, AT4G23870, AT4G23880, AT4G23882, AT4G24050, AT4G24060, AT4G24110, AT4G24204, AT4G24300, AT4G24310, AT4G24420, AT4G24565, AT4G24710, AT4G25030, AT4G25170,
AT4G25330, AT4G25580, AT4G25835, AT4G25870, AT4G25980, AT4G26020, AT4G26060, AT4G26130, AT4G26280, AT4G26390, AT4G26470, AT4G26483, AT4G26490, AT4G26540, AT4G26660, AT4G26675, AT4G26701, AT4G26710, AT4G26920, AT4G26950, AT4G27350, AT4G27435, AT4G27560, AT4G27595, AT4G27660,
AT4G27740, AT4G27885, AT4G27890, AT4G27980, AT4G28080, AT4G28100, AT4G28150, AT4G28290, AT4G28300, AT4G28650, AT4G28740, AT4G28770, AT4G28775, AT4G28780, AT4G28800, AT4G28811, AT4G28815, AT4G28920, AT4G28930, AT4G28940, AT4G29033, AT4G29035, AT4G29070, AT4G29100, AT4G29270,
AT4G29450, AT4G29560, AT4G29570, AT4G29590, AT4G29600, AT4G29620, AT4G29650, AT4G29920, AT4G30020, AT4G30330, AT4G30350, AT4G30490, AT4G30500, AT4G30620, AT4G30630, AT4G30770, AT4G30940, AT4G31000, AT4G31030, AT4G31100, AT4G31240, AT4G31248, AT4G31250, AT4G31265, AT4G31280,
AT4G31330, AT4G31360, AT4G31460, AT4G31620, AT4G31640, AT4G31740, AT4G31830, AT4G31985, AT4G32140, AT4G32330, AT4G32340, AT4G32350, AT4G32360, AT4G32475, AT4G32600, AT4G32670, AT4G32700, AT4G32780, AT4G32820, AT4G32860, AT4G33110, AT4G33130, AT4G33140, AT4G33160, AT4G33170,
AT4G33280, AT4G33290, AT4G33700, AT4G33740, AT4G33900, AT4G33960, AT4G34220, AT4G34270, AT4G34272, AT4G34280, AT4G34540, AT4G34588, AT4G34630, AT4G34881, AT4G35080, AT4G35360, AT4G35370, AT4G35540, AT4G35660, AT4G35720, AT4G35733, AT4G35750, AT4G35850, AT4G35985, AT4G35987,
AT4G36032, AT4G36052, AT4G36140, AT4G36270, AT4G36430, AT4G36470, AT4G36520, AT4G36560, AT4G36590, AT4G36600, AT4G36750, AT4G36840, AT4G36970, AT4G37030, AT4G37080, AT4G37100, AT4G37180, AT4G37210, AT4G37240, AT4G37250, AT4G37280, AT4G37295, AT4G37445, AT4G37510, AT4G37530,
AT4G37550, AT4G37660, AT4G37690, AT4G37810, AT4G37860, AT4G37900, AT4G38050, AT4G38380, AT4G38670, AT4G38780, AT4G38781, AT4G38790, AT4G38810, AT4G38825, AT4G38950, AT4G39040, AT4G39110, AT4G39230, AT4G39240, AT4G39290, AT4G39360, AT4G39380, AT4G39470, AT4G39700, AT4G39750,
AT4G39753, AT4G39820, AT4G39830, AT4G39840, AT4G39985, AT4G40040, AT4G40045, AT4G40080, AT5G01020, AT5G01030, AT5G01050, AT5G01110, AT5G01140, AT5G01170, AT5G01200, AT5G01250, AT5G01365, AT5G01430, AT5G01440, AT5G01445, AT5G01740, AT5G01780, AT5G01980, AT5G02330, AT5G02480,
AT5G02550, AT5G02570, AT5G02580, AT5G02760, AT5G02930, AT5G02940, AT5G02950, AT5G03130, AT5G03180, AT5G03310, AT5G03330, AT5G03350, AT5G03360, AT5G03400, AT5G03406, AT5G03440, AT5G03445, AT5G03460, AT5G03560, AT5G03640, AT5G03750, AT5G03820, AT5G03830, AT5G03870, AT5G03980,
AT5G03990, AT5G04080, AT5G04120, AT5G04267, AT5G04310, AT5G04350, AT5G04460, AT5G04500, AT5G04550, AT5G04710, AT5G04730, AT5G04780, AT5G04860, AT5G04885, AT5G04980, AT5G05010, AT5G05365, AT5G05790, AT5G05830, AT5G05840, AT5G05985, AT5G06043, AT5G06125, AT5G06330, AT5G06370,
AT5G06380, AT5G06440, AT5G06470, AT5G06480, AT5G06570, AT5G06610, AT5G06670, AT5G06685, AT5G06730, AT5G06810, AT5G07040, AT5G07152, AT5G07260, AT5G07310, AT5G07322, AT5G07330, AT5G07360, AT5G07620, AT5G07710, AT5G07790, AT5G07800, AT5G07820, AT5G07940, AT5G07970, AT5G08010,
AT5G08090, AT5G08110, AT5G08180, AT5G08350, AT5G08480, AT5G08520, AT5G08670, AT5G08680, AT5G09300, AT5G09345, AT5G09445, AT5G09460, AT5G09461, AT5G09462, AT5G09463, AT5G09630, AT5G09800, AT5G10020, AT5G10060, AT5G10190, AT5G10235, AT5G10278, AT5G10290, AT5G10350, AT5G10460,
AT5G10570, AT5G10580, AT5G10625, AT5G10650, AT5G10820, AT5G10830, AT5G10890, AT5G10970, AT5G10980, AT5G10990, AT5G11020, AT5G11070, AT5G11130, AT5G11140, AT5G11330, AT5G11360, AT5G11370, AT5G11410, AT5G11500, AT5G11660, AT5G11770, AT5G11780, AT5G11850, AT5G11990, AT5G12150,
AT5G12190, AT5G12323, AT5G12420, AT5G12470, AT5G12880, AT5G12890, AT5G12970, AT5G13130, AT5G13370, AT5G13410, AT5G13760, AT5G13770, AT5G13880, AT5G14020, AT5G14030, AT5G14120, AT5G14150, AT5G14160, AT5G14210, AT5G14370, AT5G14480, AT5G14495, AT5G14500, AT5G14590, AT5G14920,
AT5G14970, AT5G15254, AT5G15260, AT5G15265, AT5G15560, AT5G15640, AT5G15660, AT5G15670, AT5G15750, AT5G15790, AT5G15845, AT5G15940, AT5G15948, AT5G15950, AT5G16030, AT5G16090, AT5G16120, AT5G16230, AT5G16285, AT5G16286, AT5G16450, AT5G16567, AT5G16610, AT5G16680, AT5G16700,
AT5G16720, AT5G16870, AT5G16880, AT5G16960, AT5G17080, AT5G17190, AT5G17270, AT5G17500, AT5G17570, AT5G17600, AT5G17630, AT5G17730, AT5G17750, AT5G17840, AT5G17850, AT5G17980, AT5G18130, AT5G18260, AT5G18310, AT5G18403, AT5G18420, AT5G18460, AT5G18500, AT5G18600, AT5G18840,
AT5G18980, AT5G19060, AT5G19257, AT5G19473, AT5G19700, AT5G19830, AT5G19900, AT5G19950, AT5G19960, AT5G20045, AT5G20120, AT5G20600, AT5G20610, AT5G20810, AT5G20840, AT5G20860, AT5G20940, AT5G20950, AT5G21030, AT5G21080, AT5G21090, AT5G21910, AT5G21970, AT5G22090, AT5G22210,
AT5G22310, AT5G22430, AT5G22490, AT5G22530, AT5G22550, AT5G22730, AT5G22780, AT5G22850, AT5G22860, AT5G22990, AT5G23027, AT5G23170, AT5G23240, AT5G23350, AT5G23360, AT5G23370, AT5G23390, AT5G23400, AT5G23405, AT5G23460, AT5G23480, AT5G23760, AT5G23850, AT5G24130, AT5G24155,
AT5G24220, AT5G24230, AT5G24240, AT5G24250, AT5G24316, AT5G24355, AT5G24390, AT5G24600, AT5G24610, AT5G24620, AT5G24680, AT5G24710, AT5G24750, AT5G25050, AT5G25240, AT5G25280, AT5G25410, AT5G25475, AT5G25590, AT5G25625, AT5G25770, AT5G25840, AT5G26080, AT5G26090, AT5G26100,
AT5G26190, AT5G26220, AT5G26280, AT5G26300, AT5G26330, AT5G26620, AT5G26630, AT5G26710, AT5G26730, AT5G26740, AT5G26800, AT5G26848, AT5G27220, AT5G27850, AT5G28010, AT5G28040, AT5G28237, AT5G28400, AT5G28642, AT5G28690, AT5G29613, AT5G33330, AT5G33370, AT5G35430, AT5G35525,
AT5G35526, AT5G35580, AT5G35610, AT5G35660, AT5G35950, AT5G35970, AT5G36190, AT5G36200, AT5G36260, AT5G37160, AT5G37250, AT5G37380, AT5G37478, AT5G37730, AT5G37760, AT5G37790, AT5G37840, AT5G37980, AT5G38070, AT5G38212, AT5G38270, AT5G38310, AT5G38320, AT5G38440, AT5G38570,
AT5G38690, AT5G38760, AT5G38790, AT5G38960, AT5G39230, AT5G39250, AT5G39380, AT5G39410, AT5G39471, AT5G39480, AT5G39770, AT5G39870, AT5G39880, AT5G40090, AT5G40100, AT5G40150, AT5G40155, AT5G40270, AT5G40470, AT5G40540, AT5G40620, AT5G40640, AT5G40700, AT5G40710, AT5G40855,
AT5G40860, AT5G40960, AT5G40970, AT5G40980, AT5G41050, AT5G41060, AT5G41100, AT5G41130, AT5G41180, AT5G41250, AT5G41310, AT5G41380, AT5G41440, AT5G41450, AT5G41470, AT5G41550, AT5G41620, AT5G41730, AT5G41740, AT5G41750, AT5G41760, AT5G41810, AT5G41960, AT5G42053, AT5G42146,
AT5G42200, AT5G42203, AT5G42232, AT5G42280, AT5G42360, AT5G42370, AT5G42430, AT5G42500, AT5G42570, AT5G42660, AT5G42720, AT5G42860, AT5G42910, AT5G43000, AT5G43180, AT5G43200, AT5G43210, AT5G43230, AT5G43680, AT5G43695, AT5G43790, AT5G43830, AT5G43910, AT5G43960, AT5G44060,
AT5G44090, AT5G44150, AT5G44290, AT5G44306, AT5G44440, AT5G44530, AT5G44565, AT5G44578, AT5G44580, AT5G44582, AT5G44720, AT5G44770, AT5G44894, AT5G44910, AT5G45000, AT5G45120, AT5G45190, AT5G45200, AT5G45275, AT5G45320, AT5G45540, AT5G45580, AT5G45720, AT5G45740, AT5G45745,
AT5G45780, AT5G46010, AT5G46070, AT5G46080, AT5G46300, AT5G46420, AT5G46500, AT5G46650, AT5G46710, AT5G46770, AT5G46810, AT5G46850, AT5G46920, AT5G46950, AT5G47060, AT5G47150, AT5G47170, AT5G47180, AT5G47430, AT5G47435, AT5G47540, AT5G47610, AT5G47730, AT5G47740, AT5G47790,
AT5G47920, AT5G48060, AT5G48175, AT5G48200, AT5G48465, AT5G48470, AT5G48490, AT5G48500, AT5G48605, AT5G48630, AT5G48640, AT5G48650, AT5G48657, AT5G48660, AT5G48675, AT5G48680, AT5G48750, AT5G48800, AT5G48970, AT5G48980, AT5G49015, AT5G49040, AT5G49050, AT5G49140, AT5G49152,
AT5G49170, AT5G49250, AT5G49280, AT5G49320, AT5G49334, AT5G49350, AT5G49380, AT5G49410, AT5G49610, AT5G49640, AT5G49800, AT5G49960, AT5G50010, AT5G50011, AT5G50012, AT5G50040, AT5G50120, AT5G50150, AT5G50340, AT5G50345, AT5G50370, AT5G50410, AT5G50780, AT5G50801, AT5G50860,
AT5G50915, AT5G51110, AT5G51190, AT5G51260, AT5G51270, AT5G51410, AT5G51470, AT5G51490, AT5G51540, AT5G51570, AT5G51650, AT5G51780, AT5G51795, AT5G51880, AT5G51920, AT5G52010, AT5G52070, AT5G52270, AT5G52280, AT5G52430, AT5G52547, AT5G52660, AT5G52750, AT5G52882, AT5G52940,
AT5G53020, AT5G53144, AT5G53240, AT5G53410, AT5G53420, AT5G53451, AT5G53486, AT5G53570, AT5G53592, AT5G53730, AT5G53740, AT5G53750, AT5G53780, AT5G53790, AT5G53880, AT5G54067, AT5G54145, AT5G54148, AT5G54240, AT5G54400, AT5G54460, AT5G54480, AT5G54580, AT5G54700, AT5G54790,
AT5G54850, AT5G54855, AT5G54930, AT5G54950, AT5G54980, AT5G55050, AT5G55507, AT5G55530, AT5G55560, AT5G55565, AT5G55660, AT5G55750, AT5G55830, AT5G55860, AT5G55950, AT5G56040, AT5G56050, AT5G56060, AT5G56100, AT5G56120, AT5G56220, AT5G56365, AT5G56430, AT5G56440, AT5G56460,
AT5G56530, AT5G56570, AT5G56690, AT5G56745, AT5G56790, AT5G56810, AT5G56880, AT5G56890, AT5G56920, AT5G56990, AT5G57060, AT5G57130, AT5G57150, AT5G57210, AT5G57330, AT5G57480, AT5G57710, AT5G57720, AT5G57730, AT5G57750, AT5G57840, AT5G57860, AT5G57910, AT5G58120, AT5G58200,
AT5G58340, AT5G58390, AT5G58610, AT5G58640, AT5G58900, AT5G58950, AT5G59000, AT5G59050, AT5G59105, AT5G59110, AT5G59170, AT5G59270, AT5G59360, AT5G59390, AT5G59450, AT5G59460, AT5G59540, AT5G59660, AT5G59732, AT5G59770, AT5G60142, AT5G60150, AT5G60190, AT5G60250, AT5G60285,
AT5G60370, AT5G60400, AT5G60470, AT5G60553, AT5G60610, AT5G60650, AT5G60700, AT5G60720, AT5G60730, AT5G61190, AT5G61330, AT5G61412, AT5G62080, AT5G62150, AT5G62260, AT5G62576, AT5G62620, AT5G62800, AT5G62820, AT5G62890, AT5G62910, AT5G63063, AT5G63135, AT5G63180, AT5G63190,
AT5G63230, AT5G63260, AT5G63710, AT5G63905, AT5G63930, AT5G64030, AT5G64190, AT5G64220, AT5G64341, AT5G64342, AT5G64343, AT5G64600, AT5G64710, AT5G64780, AT5G65170, AT5G65440, AT5G65490, AT5G65575, AT5G65650, AT5G65660, AT5G65687, AT5G65920, AT5G65980, AT5G66090, AT5G66370,
AT5G66430, AT5G66440, AT5G66500, AT5G66600, AT5G66607, AT5G66710, AT5G66815, AT5G66817, AT5G66820, AT5G66940, AT5G66950, AT5G67000, AT5G67020, AT5G67040, AT5G67090, AT5G67120, AT5G67140, AT5G67170, AT5G67290, AT5G67340, AT5G67430, AT5G67460, AT5G67490, AT5G67550, ATARD2,
ATAUX2-11, ATB' DELTA, ATBETAFRUCT4, ATBFRUCT1, ATBRXL2, ATCHX1, ATCHX7, ATCHX8, ATCSA-1, ATCSLC08, ATDAD1, ATE2F2, ATECP31, ATG18D, ATG18G, ATGP4, ATH1, ATHB-15, ATHB13, AtHB23, ATHM2, ATK2, ATL4, ATL4H, ATL5,
ATLP-1, ATM, ATMAK3, ATMND1, ATMPK13, ATMYC1, ATN, AtNug2, ATO, ATPMEPCRD, ATPXG2, ATRX, ATRZ-1A, ATSERAT3;1, ATSK12, AtSPO22, ATSPS4F, ATTPS6, AUG2, AUG4, AUG7, AUR1, AVP1, AZG2, B120,
B160, BAM2, BAM3, BARS1, BAS1, BBX12, BBX13, BBX14, BBX16, BBX19, BBX26, BBX27, BBX30, BCA3, BCAT7, BCE2, BEE2, BEH3, BEL10, BGAL1, BGAL3, BGAL4, BGAL9, BGLU2, BGLU28,
BGLU3, BGLU36, BGLU40, BGLU41, BGLU7, BGLU9, BG_PPAP, bHLH121, BIK1, BKI1, BLH11, BLH7, BLI, BLT, BMY3, BNQ2, BOB1, BON2, BOU, BPC3, BRC1, BRG2, BRK1, BRL1, BRL2,
BRL3, BRX-LIKE3, BS1, BSK11, BSK5, BSK6, BSK8, BSL1, BSMT1, BTI2, BTS, BUBR1, BXL1, bZIP16, bZIP19, bZIP2, BZIP25, BZIP27, bZIP3, bZIP4, bZIP5, BZIP53, bZIP58, bZIP6, bZIP7,
bZIP70, BZIP9, BZO1, BZR1, BZS1, C/VIF2, CA2, CAB2, CAD1, CALS1, CAM1, CAM5, CAM8, CAND1, CASP, CASP3, CASP5, CB5-C, CB5-E, CBF4, CBSX6, CCB1, CCH, CCMH, CCP2,
CCR1, CDC20.2, CDC20.4, cdc2cAt, CDF1, CDF2, CDKD1;1, CDPK6, CDPK9, CDS4, CDT1, CEL2, CEN2, CERK1, CESA9, CF9, CGA1, CH1, CHR11, CHR38, CHUP1, CHX18, CHX21, CHX24, CIB1,
CIB5, CID12, CID4, CID7, CIL, CIP1, CIPK15, CIPK4, CIPK8, CKA1, CKL13, CKS, CKX6, CKX7, CLE14, CLE16, CLE17, CLE18, CLE19, CLE41, CLE44, CLE45, CLE7, CLE9, CLL2,
CLP2, CLPB2, CLPB4, CLT3, CML11, CMPG2, CNGC1, CNGC14, CNGC15, CNGC8, CO, COI1, COL1, COL2, COL9, COPT2, COPT4, COR27, CP12-1, CP5, CPI1, CPK1, CPK2, CPK25, Cpn60beta2,
CPR1, CPSF160, cPT5, cPT9, CRCK1, CRF1, CRF2, CRF4, CRF5, CRF6, CRK1, CRK16, CRK18, CRK19, CRK27, CRK3, CRLK1, CRLK2, CRN, CRR3, CRR6, CRTISO, CRY1, CRY2, CRY3,
CSD2, CSDP1, CSLA01, CSLA02, CSLA14, CSLB03, CSN5A, CSP3, CSTF77, CSY2, CSY5, CUC1, CUL1, CVP2, CW9, CWINV2, CYCA1;1, CYCA1;2, CYCA3;4, CYCB2;1, CYCB2;2, CYCB2;4, CYCB3;1, CYCD3;1, CYCD3;2,
CYCD3;3, CYCP3;2, CYCP4;1, CYCT1;1, CYCT1;3, CYP51G1, CYP702A8, CYP705A12, CYP705A25, CYP708A2, CYP709B1, CYP710A4, CYP711A1, CYP715A1, CYP71A13, CYP71A23, CYP71A24, CYP71A25, CYP71B36, CYP71B5, CYP71B7, CYP722A1, CYP72A7, CYP72C1, CYP735A2,
CYP76C3, CYP76C6, CYP77B1, CYP78A9, CYP81D1, CYP81G1, CYP84A4, CYP86A2, CYP86A4, CYP96A9, CYP98A9, CYTC-2, CZF1, D6PK, D6PKL1, DA1, DAD1, DAG1, DAR2, DAR3, DAR7, DBP1, DCL1, DCL3, DD11,
DDI1, DEG12, DES1, DFD, DGK2, DGK3, DGK6, DGK7, DGL, DGR1, DIC2, DIR1, DIR5, DJ1A, DJ1D, DL1C, DML1, DMP2, DMS11, DMT2, DNF, DOF2, DOT5, DPA, DPA4,
DPB, DPBF2, DPE1, DPMS3, DREB19, DREB2A, DREB2B, DRNL, DSEL, DSK2, DTA2, DTA4, DUF2, DUF6, DUF9, DUR3, DWA2, DWF1, DXR, E13L3, E2F3, EB1a, EB1B, EBS3, EC1.2,
ECA2, ECA3, ECHIA, ECIP1, ECT1, ECT2, ECT3, ECT8, EDA14, EDA16, EDA18, EDA21, EDA40, EDE1, EDF3, EDL3, EDS5, EFE, EGY1, EHB1, EHD1, EIF4A-2, EIF4A1, EIF4G, eIF6B,
EIL3, EIN3, ELF3, ELF4, ELF4-L3, ELO1, EMB1080, emb1129, emb1379, emb1427, emb1441, EMB1467, EMB1865, emb1997, emb2076, emb2204, EMB2217, EMB2279, EMB2296, EMB2719, emb2742, EMB2752, EMB2756, EMB2757, EMB2765,
EMB2794, EMB2799, EMB3011, EMB3105, EMF1, ENGase85B, ENODL10, ENODL14, ENODL15, ENODL16, ENODL4, ENODL9, EP3, EPS1, ERD4, ERD6, ERF104, ERF13, ERF2, ERF73, ERG28, ERL2, ESL1, ET2, ETO1,
EXL2, EXL7, EXO70B1, EXO70E1, EXO70F1, EXO70G1, EXO70H4, EXO70H5, EXPA14, EXPA15, EXPA4, EXPA9, EXT3, F8H, FAB1D, FAC1, FAD2, FAF1, FAF2, FAF3, FAF4, FAP2, FAS2, FBA4, FBH2,
FBH3, FBH4, FBS4, FBW2, FD, FD3, FH6, FH8, FHL, FIP1, FKBP13, FKD1, FLA10, FLA12, FLA13, FLD, FLK, FLS6, FMO, FMO GS-OX5, FOA1, FOLB3, FOLK, FRA3, FRA8,
FRD3, FRS4, FRS7, FTIP1, FTSH6, FTSZ2-1, FUR1, FUS9, FUT2, FZR2, G-TMT, G6PD1, GA2OX2, GA2OX4, GAD4, GAE4, GAE6, GAI, GALS1, GALS2, GALT1, GAMMA CAL2, GAMT2, GAPA-2, GASA3,
GATA12, GATA14, GATA15, GATA23, GATA27, GATA3, GATA5, GATA6, GATL10, GATL2, GATL5, GAUT12, GBF6, GCP2, GDU6, GEX1, GEX2, GF14 PHI, GGPS1, GGT3, GH3.9, GH9B18, GH9B7, GH9B8, GH9C2,
GHR1, GID1B, GID1C, GILT, GL3, GLC, GlcNAc1pUT1, GLIP4, GLK2, GLP5, GLR2.2, GLR2.4, GLR2.7, GLR2.9, GLR3.5, GLR3.6, GLTP2, GLU1, GLX1, GLX2-1, GLYI8, GMI1, GMII, GNA1, GolS4,
GolS5, GONST4, GOS12, GOX2, GPDHC1, GPDHp, GPK1, GPP1, GPT1, GPX2, GR-RBP3, GRF1, GRF3, GRF4, GRF6, GRF8, GRI, GRP16, GS2, GSH1, GSL05, GSL1, GSL11, GSL12, GSO1,
GSTF10, GSTF11, GSTL1, GSTL3, GSTT2, GSTU10, GSTU13, GSTU22, GSTU25, GSTU26, GSTU3, GSTU4, GT13, GT2, GTA2, GTC2, GTL1, GulLO3, GUS1, GUS2, GUS3, GUT1, GUT2, H2AXA, HA11,
HA6, HAB1, HAI2, HAM1, HAM4, HAP8, HAT2, HAT3, HB-2, HB1, HB2, HB22, HB25, HB32, HB33, HB5, HBP1, HCEF1, HCF106, HCF153, HCF164, HCF243, HDG1, HDG12, HDG2,
HDG4, HDG8, HEB1, HEMA2, HEMA3, HEMG2, HHP1, HIPP27, HIR2, HISN6B, HIT3, HKT1, HL, HLL, HMG2, HMGB6, HO2, HO4, Hop3, HRB1, Hrd1B, HRS1, HSA32, HSF1, HSFA6B,
HSFB4, HSL1, HSP60, HSP70, Hsp70-2, HSP81-3, Hsp81.4, HSPRO2, HST, HTA11, HTA6, HTB2, HUA1, HVA22A, HVA22B, HVA22C, HVA22F, HVA22H, HXK3, HYL1, HYR1, IAA15, IAA16, IAA18, IAA33,
IAGLU, IAR4, IBR5, ICK1, ICK3, ICK6, ICU2, IDD1, IDD11, IDD14, IDD16, IDD2, IDD7, IDH-III, IDH-IV, IDH-VI, IDH2, IDL1, IDN2, ILL1, ILP1, ILR1, IMB1, IMPA-5, IMPA-6,
IMPA-7, IP5PII, IPK2a, IPP1, IPS1, IQD12, IQD13, IQD14, IQD25, IQD26, IQD29, iqd33, IQD5, IQD6, IRE1-1, IREG1, IREG2, IRT3, IRX15-L, ISU1, ITN1, ITPK4, J2, J8, JAL23,
JAX1, JAZ11, JAZ5, JMJ18, KAB1, KAN2, KAN3, KAT1, KCO3, KCS10, KCS15, KCS19, KCS21, KEA1, KICP-02, KIN10, KINESIN-13A, KLCR2, KNAT4, KNAT5, KNAT7, KNU, KP1, KRP6, KT1,
KT2, KT5, KUF1, KUP5, KUP6, KUP9, LAC13, LAC8, LACS3, LACS8, LACS9, LAP6, LARP1a, LAS, LAX1, LBD10, LBD37, LBD42, LBD8, LBO1, LCB1, LCBK1, LCR15, LCR23, LCR27,
LCR29, LCR3, LCR30, LCR31, LCR33, LCR36, LCR39, LCR41, LCR42, LCR47, LCR48, LCR49, LCR57, LCR59, LCR62, LCR66, LCR68, LCR80, LCR81, LCR82, LD, LDA, LEJ2, LEP, LETM2,
LEW1, LGT8, LGT9, LHCA4, LHCB2.1, LINC3, LIP1, LKP2, LOG2, LOG4, LOG5, LOJ, LOL1, LOL2, LOX3, LOX4, LOX5, LP1, LPP2, LPP3, LPP4, LPPepsilon2, LPR2, LpxB, LpxD2,
LRX3, LSH2, LST8-2, LUG, LUH, LUL4, LUP1, MAB1, MAKR2, MAKR3, MAKR5, MAN1, MAP1C, MAP65-1, MAP70-2, MAPKKK14, MAPKKK16, MAPKKK5, MAPKKK7, MAPKKK9, MBD5, MBD9, MCA1, MCM5, MEE21,
MEE23, MEE44, MEE45, MEE47, MEE5, MEE55, MEE59, MEE62, MEE65, MEE9, MEF21, MEF29, MEF3, MEK1, MEO, MES10, MES11, MES15, MES16, MES17, MES18, MES3, MES5, MES7, MFP2,
MGL, MGT1, MIOX5, MIR156a, MIR157a, MIR158b, MIR159a, MIR160b, MIR160c, MIR166b, MIR166e, MIR166f, MIR167a, MIR167c, MIR168a, MIR169e, MIR169l, MIR172d, MIR172e, MIR393b, MIR395d, MIR395e, MIR395f, MIR396a, MIR397a,
MIR399a, MIR399c, MIR407, MIR414, MIR417, MIR776, MIR781a, MIR822, MIR831, MIR837, MIR839, MIR843, MIR849, MIR862, MIR867, MKK3, MKK4, MKS1, ML1, ML2, MLO10, MLO12, MLO2, MLO6, MLP165,
MLP328, MLP423, MMD1, MMT, MNS2, MOB1-like, MOD1, MOL1, MORF9, MP, MPC, MPK14, MPK16, MPK18, MPK20, MRL7, MS5, mSFC1, MSH1, MSI1, MSI3, MSL10, MSL5, MSL6, MSL9,
MSR1, MT2A, MT2B, mtHsc70-1, MTM2, MTO1, MTO2, MTO3, MUB1, MUB6, MUM2, MUTE, MYA1, MYA2, MYB0, MYB102, MYB104, MYB107, MYB111, MYB113, MYB115, MYB117, MYB118, MYB119, MYB12,
MYB3, MYB305, MYB33, MYB36, MYB37, MYB41, MYB5, MYB50, MYB55, MYB58, MYB59, MYB60, MYB61, MYB62, MYB63, MYB68, MYB69, MYB7, MYB73, MYB78, MYB80, MYB82, MYB84, MYB86, MYB9,
MYB92, MYB96, MYB99, MYBC1, MYC4, MYR1, NAC005, NAC014, NAC028, NAC032, NAC044, NAC046, NAC047, NAC049, NAC050, NAC052, NAC073, NAC077, NAC088, NAC095, NAC096, NAC097, NAC101, NAC103, NAC6,
NADP-ME2, NADP-ME3, NADP-ME4, NAGS2, NAK, NANA, NAP, NAP1;1, NAP57, NAPRT1, NAS4, NAT7, NCBP, NCED6, NCLPP7, NdhL, NdhN, NdhU, NDL2, NDPK2, NET1A, NET1C, NET1D, NET4A, NF-YA3,
NF-YA6, NF-YA9, NF-YB11, NF-YC7, NF-YC8, NFD3, NFU1, NFU4, NGA1, NGA4, NHL12, NHL25, NIK3, NIMIN-2, NIP2;1, NIP3;1, NIP5;1, NKS1, NLP7, NodGS, NOL, NP1, NP3, NPGR2, NPH4,
NPU, NPY2, NRAMP1, NRAMP2, NRB4, NRPB3, NRPB6A, NRPD1A, NRPD2A, NRT1.9, NRT2.3, NSF, NSP1, NST1, NTMC2T6.1, NTT1, NUDT22, NUDT5, NUDT8, NUDX25, NUDX27, NUP1, NVL, OASB, OBP2,
OBP3, OCT5, OEP7, OFP1, OFP12, OFP16, OFP17, OFP2, OLEO3, OMT1, ORC3, ORP1A, ORP4A, ORP4C, ORS1, ORTHL, OTP51, OVA1, OVA2, OXS2, OXS3, PAA1, PAC1, PAD3, PAE1,
PAG1, PAL3, PAP1, PAP17, PAP18, PAP2, PAP20, PAP29, PAPS3, PARP1, PBB2, PBE1, PBL1, PBP1, PCME, PCR11, PDCB4, PDE135, pde194, PDF2, PDIL1-4, PDIL1-5, PDLP1, PECT1, PEI1,
PELPK2, PEPC1, PER4, PERK1, PERK12, PERK3, PERK8, PEX11C, PEX22, PEX3-1, PFA-DSP1, PFA-DSP2, PFI, PFK5, PG1, PGI1, PGIP1, PGK1, PGL4, PGL5, PGP1, PGR3, PGR7, PGSIP1, PGSIP3,
PHB, PHB3, Phox1, PHP, PHS2, PHT1;2, PHT1;5, PHT3;3, PHT4;2, PHYB, PHYE, PHYLLO, PI, PID, PID2, PIF3, PIF7, PIMT1, PIN3, PIN4, PIN6, PIP1;5, PIP1B, PIP1C, PIP5K2,
PIP5K3, PIP5K4, PIP5K9, PIR121, PIS2, PK1B, PKT3, PLA-I{beta]2, PLA2-ALPHA, PLA2-DELTA, PLAT2, PLC1, PLDDELTA, PLIM2b, PLL4, PLP6, PLR1, PLT2, PMAT1, PMD2, PME38, PME5, PME61, PMEPCRA, PnsB1,
PnsB2, PnsB4, Pnsl5, PNT1, POL, POLD4, POLGAMMA2, POR C, PP2-A1, PP2-A10, PP2-A2, PP2-B1, PP2-B12, PP2-B14, PP2-B5, PPa2, PPAN, PPC1, PPC2, PPC3, PPD1, PPX2, PR-1-LIKE, PRA1.F4, PRA1.G2,
PRAF1, PRF1, PRK, PRK1, PRK4, PRK5, PRL1, PRMT3, PROPEP2, PROT2, PRP4, PRR9, PRS2, PSD, PSK4, PSKR2, PSY1R, PTAC18, PTI1-4, PTL, PUB22, PUB29, PUB38, PUB4, PUB43,
PUM11, PUM17, PUM19, PUM2, PUM4, PUP16, PUP2, PUP5, PUP6, PUX1, PUX2, PUX3, PUX4, PWD, PWP2, PXY, PYD1, PYL13, PYL4, PYR1, PYRB, QS, QUL2, QWRF2, RABA1b,
RABA1c, RABA1d, RABA1i, RABA2c, RABA4B, RABG3B, RAC10, RAC2, RAD23D, RAD4, RAD52-1, RAD9, RALFL3, RALFL33, RAP2.2, RAP2.4, RBL14, RBP-DR1, RCE1, RCF3, RCI2A, RCY1, REM22, REV1, RGF8,
RGL2, RGLG1, RGLG2, RGP1, RHA3B, RHB1A, RHD1, RHF2A, RHM3, RHS17, RIC10, RIC7, RIN4, RING, RIP1, RIP2, RIP4, RK3, RKD2, RKF1, RKL1, RKP, RL1, RL4, RLK4,
RLP19, RLP23, RLP24, RLP38, RLP46, RLP48, RLP55, RLP56, RLP7, RMA2, RNS3, ROC1, ROC5, ROC7, ROF1, ROP9, ROPGEF10, ROPGEF11, ROPGEF12, ROPGEF2, ROPGEF5, ROS4, ROXY1, RPK1, RPL,
RPL12-B, RPL16A, RPN10, RPS14, RPS2, RPS28, RPS4, RPT2, RPT5B, RPT6A, RR12, RR2, RR22, RRP41, RRS1, RSH2, RSZ22, RTFL17, RTFL19, RTFL2, RTFL9, RUL1, RUP1, RUXF, SAC51,
SAHH2, SAL2, SAP130a, SARD1, SARK, SAUR36, SBT1.3, SBT4.12, SC3, SCAB1, SCE1, SCL14, SCL3, SCO3, scpl10, SCPL13, scpl14, SCPL15, scpl17, SCPL19, scpl20, SCPL27, scpl28, SCPL32, SCPL45,
scpl50, SCR, SCRL14, SCRL20, SCRL21, SCRL26, SCRM2, SD1-29, SDG29, SDG37, SDH4, SDH8, SDP6, SDR1, SDR5, SDS, SE, SEC8, SEN2, SEOa, SEOR1, SEP4, SERK1, SERK2, SERK5,
SETH6, SFGH, SFH3, SFP1, SFR2, SGP1, SGR5, SGR9, SHA, SHL1, SHM7, SHN1, SHP1, SHP2, SHV3, SHW1, SIAR1, SIG4, SIP2;1, SIRB, SK2, SK3, SK41, SKIP2, SKIP5,
SKOR, SKS1, sks11, sks13, sks17, sks18, SKS6, SKU5, SLAH1, SLAH2, SLD1, SLD2, SLY1, SMAP2, SmD3, SMO2-2, SMZ, SNAP33, SNF4, SNOR105, SNOR95, SNRK2.2, SNX2b, SOG1, SOL1,
SON1, SOS3, SP1L2, SP1L4, SPA4, SPC98, SPDS1, SPH1, SPHK2, SPK1, SPL, SPL15, SPL5, SPPL3, SPPL4, SPS1, SPS2F, SPT16, SPX1, SPX2, SQS1, SR34b, SRF7, SRG1, SRO2,
SRS3, SRS5, SS3, SSI2, SSP4b, STM, STN1, STP4, STRS2, STT3A, SUA, SUC5, SUF4, SUMO3, SUP, SUR1, SUS6, SUT4, SUVH1, SUVR1, SUVR2, SVL3, SVR7, SWEET12, SWEET3,
SWEET4, SWEET8, SWEET9, SWEETIE, SWI3A, SYD, SYP112, SYP23, SYP42, SYP52, SYTB, SYTD, TADA, TAF2, TAG1, TAP38, TAPX, TAR2, TAS1A, TAS1B, TAS1C, TAS3b, TASIR-ARF, TAT3, TBL1,
TBL11, TBL14, TBL28, TBL32, TBL35, TBL36, TBL42, TBL43, TBL6, TBP2, TCP20, TCP24, TCP3, TCP4, TCP9, TCX2, TES, TET12, TET5, TET6, TFL1, TGA9, TGG1, TH8, TH9,
THE1, THX, THY-1, Tic20-V, Tic22-III, Tic32-IVa, TIFY8, TIM13, TIM17-2, TIM44-2, TIM8, TKI1, TLP-3, TLP1, TLP3, TMKL1, TMT1, TMT2, tny, TOC120, TOC132, TOC34, TOC75-I, TOC75-IV, TOE2,
TOE3, TOM20-3, TOM22-V, TOPP6, TOR, TPR10, TPR12, TPR16, TPR2, TPS5, TPS7, TRB2, TRE1, TRFL10, TRFL6, TRM11, TRM14, TRM15, TRM24, TRM30, TRM31, TRM7, TRN1, TRN2, TRP1,
TSA1, TT16, TT7, TTR1, TUA1, TUB8, Tudor2, TY1, U2.2, U2.4, U2.7, U2B'', UBA1, UBC14, UBC16, UBC22, UBC29, UBC31, UBC35, UBC6, UBL5, UBP1, UBP16, UBP18, UBP20,
UBP23, UCC2, UCP5, UDG4, UFO, UGD3, UGE2, UGE3, UGP1, UGT71B1, UGT71C3, UGT72E2, UGT73B3, UGT73C1, UGT74F1, UGT75B1, UGT76E1, UGT78D2, UGT85A3, UGT89B1, UK/UPRT1, UMAMIT20, UMAMIT21, UMAMIT23, UMAMIT24,
UMAMIT41, UMAMIT45, UNE12, UPL4, UPS1, URH1, UVR3, VAL3, VAM3, VAMP713, VAMP723, VAMP725, VAP27-2, VAR1, VAT1, VDAC2, VDD, VEL1, VGDH1, VHA-A2, VHA-A3, VIIIA, VIK, VIM5, VIP4,
VLN2, VLN3, VLN4, VPS24.1, VPS28-1, VPS35C, VPS41, VPS46.2, VPS60.1, WAK4, WAV2, WAVE2, WAVH2, WHY1, WHY3, WIH1, WIH3, WIP1, WIP3, WNK1, WNK2, WNK5, WNK7, WOX13, WOX14,
WOX4, WOX7, WOX8, WPP1, WRKY15, WRKY17, WRKY18, WRKY2, WRKY20, WRKY21, WRKY25, WRKY27, WRKY28, WRKY29, WRKY30, WRKY32, WRKY39, WRKY4, WRKY41, WRKY47, WRKY51, WRKY54, WRKY57, WRKY59, WRKY65,
WRKY66, WRKY8, XBAT34, XBCP3, XCP1, XCP2, XERICO, XIF, XIP1, XLG3, XRI1, XTH10, XTH11, XTH14, XTH28, XTH8, XYL4, XYLT, XYP2, YSL3, YSL4, YSL8, YUC2, YUC3, YUC7,
YUC9, ZAC, ZAT11, ZCF61, ZFP1, ZFP2, ZFP7, ZIF1, ZIFL2, ZIGA4, ZIP1, ZIP10, ZIP6, ZIP7, ZPR1, ZPR2

Regulon: OBP4 binding targets
Family: C2C2dof
Product: OBF binding protein 4
GEO sample: GSM1925196
